Organism: Homo sapiens
Source: Enrichr library PFOCR Pathways 2023
Set type: genes read from a pathway figure of a published paper
Resource: https://pfocr.wikipathways.org/

Genes (9):
- CYLD (CYLD lysine 63 deubiquitinase)
- IGF1R (insulin like growth factor 1 receptor)
- PI3 (peptidase inhibitor 3)
- TRAF2 (TNF receptor associated factor 2)
- STAT3 (signal transducer and activator of transcription 3)
- CD40 (CD40 molecule)
- IGF1 (insulin like growth factor 1)
- TRAF3 (TNF receptor associated factor 3)
- LTBR (lymphotoxin beta receptor)

Gene list: PMC2997801 F1
Study: PMC2997801
